intellectual developmental disorder with dysmorphic facies and behavioral abnormalities
Homo sapiens, Alliance of Genome Resources disease annotations

An autosomal dominant intellectual developmental disorder that has material basis in heterozygous mutation in FBXO11 gene on chromosome 2p16.

Identifier: DOID:0061129
Synonyms: FBXO11-related NDD; FBXO11-related neurodevelopmental disorder; IDDFBA
Parent terms: is a autosomal dominant intellectual developmental disorder; is a syndrome; is a Facies
Evidence codes: IAGP association of genotype and phenotype

Associated genes (1):
- FBXO11 (F-box protein 11): implicated, IAGP
